# choriogonadotropin hormone binding

Organism: Bos taurus
Source: Gene Ontology annotations
Aspect: molecular function
Evidence codes: IEA electronic annotation

Binding to choriogonadotropin hormone, a heterodimer, with an alpha subunit identical to that of luteinizing hormone (LH), follicle-stimulating hormone (FSH) and thyroid-stimulating hormone (TSH), and a unique beta subunit.

Genes annotated directly (1):
- LHCGR (luteinizing hormone/choriogonadotropin receptor): enables, IEA

Identifier: GO:0038106
Synonyms: chorionic gonadotrophin binding; chorionic gonadotropin binding
Parent terms: is a hormone binding
